Organism: Gallus gallus
Source: Gene Ontology annotations
Aspect: molecular function
Evidence codes: IEA electronic annotation

Genes annotated directly (1):
- NUDT1: enables, IEA

GO term: 2-hydroxy-ATP hydrolase activity
Catalysis of the reaction: 2-hydroxy-ATP + H2O = 2-hydroxy-AMP + H+ + diphosphate.
Identifier: GO:0106377
Parent terms: is a nucleoside triphosphate diphosphatase activity
